Organism: Homo sapiens
Source: Harmonizome dataset Pathway Commons Protein-Protein Interactions
Set type: interacting protein
Association: protein-protein associations from low-throughput or high-throughput protein-protein interaction data
Measurement: association by data aggregation

Genes (704):
TTK, HBS1L, HSP90B1, EIF2S1, PLRG1, SNRNP70, CNOT3, RNF32-DT, EXOC7, ELF2, EPS8L2, GCN1, ERCC1, MBD3, TUBG1, SHC1, RPS6KA4, TOX4, PSMD11, MDN1, RPL24, NONO, TRUB1, PIK3R4, GTF3C2,
CNOT10, PAK4, DDX23, EXOSC10, UBN1, CDK9, GTF3C1, RFC3, SMC1A, NR2F2, ETV6, ARF4, MACF1, CTTN, CWC15, RBM10, FANCI, EIF3B, RPLP0, PUM2, BZW2, NPM1, TUBGCP2, DOCK8, ARCN1,
ELAVL1, TAF9, MAP2K4, PRPF3, SRSF1, CDC20, SRP19, STK24, USO1, SEPTIN7, STAB1, RPS3, SIN3A, DNM1L, NFIC, ARGLU1, PTBP2, BUB3, HSPA8, EIF5B, BLM, SQSTM1, BRD7, DIAPH3, PRKDC,
CCT8, POLR3D, CCNT1, MVP, RUVBL2, IQGAP1, AQR, TAOK1, DDX39A, WIZ, PRPF19, RAD50, RBM15, PSMD3, INTS6, ORC3, SEC23B, FERMT1, ANAPC7, SRSF3, MAGEE2, COPS6, ILK, BRD4, SRRM2,
HNRNPF, CHD8, XPO5, RPL19, PSMD13, UBE2S, NIBAN2, SF3B4, KMT2D, EIF3H, MYH9, SMC2, KHDRBS1, CCT6A, UBL4A, CHD3, PARVA, GNA14, COPS3, RBMX, MAGED2, ATM, CUL1, PPFIA1, PPP2R1A,
CCNB1, USP39, SMARCE1, ANXA7, HNRNPU, SRSF2, LAS1L, GSDME, HNRNPR, BCAS2, PKP3, CSTF3, SPTAN1, DNM2, POLR2A, CHERP, ZNF638, INTS1, NELFB, DDX3X, MATR3, PABPC1, MSH2, U2AF2, EXOC4,
SMARCC1, UBE2M, SEPTIN9, DIAPH1, RPL23A, TRRAP, VPS36, RAE1, HNRNPC, U2AF1, PURA, TPR, SFPQ, UNC45A, FUS, GOLGB1, PSMC4, YLPM1, AP1B1, BUB1B, RIOK1, RTCB, RPL7A, TMPO, HSPA12A,
FHOD1, HLTF, GTF3C5, LIMS1, SART1, HELLS, CHEK1, CARD10, SPTBN1, AURKA, GTF2I, PFKM, INTS13, POLR1C, VPS51, CDK2, PSMD1, PPP1CA, RBM14, NUP37, UMPS, PAK1, MED16, ILF2, KPNA1,
DDB1, SNX2, PARVB, LRRC47, EPPK1, TUFM, AHNAK, YTHDC2, RPL12, CKAP5, SNRPB2, RPS18, WDR18, APBB1IP, ANXA11, EIF4G2, TUBB, TAF5L, RBBP5, RFX5, ARFIP1, EIF3L, MSH6, NUP155, GULP1,
RBM45, TBL1XR1, NCAPH, YY1, NF1, NCAPG, ZNF326, PARP1, CDK3, KTI12, RBM4, KANSL1, INTS8, BID, PDLIM7, LRRC1, NRG1, ECT2, EWSR1, CDK12, NDC80, ANAPC1, ZC3HC1, YWHAE, SUPV3L1,
GTPBP4, THOC2, CPSF7, USP24, EPB41L3, DPF2, NR2C2, TSG101, DDX41, PRPF6, HDAC1, SRRM1, ACIN1, SHROOM3, DOCK5, CAND1, KIFBP, RING1, ARFGEF2, RPL36, TRIP12, AFG2B, SRP72, TAF15, NCOR1,
SRP54, WDR33, SMC4, OLA1, NUP107, ATRX, SF3B1, AURKB, PSMC2, PFKP, HNRNPAB, NUCLEOLIN, SF3A3, SF3B3, CHD7, PAXIP1, STAG1, CDK1, EFTUD2, SEC23A, DEPDC7, CSK, ANLN, PSMD12, SUPT16H,
PCF11, XPO6, ORC5, CDC73, SMN2, IPO9, CDKN2AIP, SNRPD3, SSUH2, RBM7, TIAL1, CCT4, SMCHD1, PRPF8, SENP3, PUF60, EIF2D, ACTL6A, NCOR2, DDX17, TUBA3E, NUDC, MYO15B, G3BP2, DDX19A,
HNRNPA1, ATR, ERAL1, EIF2B4, EEF1A1, CPSF1, COPB2, NFKB2, PSMC5, CTNNA1, GMPS, VRK1, CHD1L, TRIM21, PABPN1, DSP, UBA5, SMARCA5, PRPF40A, GNB3, SEC24C, SMARCD1, POLR3E, LENG9, ANAPC2,
STAG2, PSMC6, POLD1, RANBP2, TRIP13, API5, PDCD6IP, ADNP, CUL4A, FYTTD1, TUBB1, DCTN1, MED12L, NUP93, ORC1, PTBP1, KNL1, TNPO1, DDX6, YBX3, KIF2C, DYNC1H1, KPNA2, NR2F6, TUBA1C,
ILF3, SMARCB1, ENAH, SYMPK, RCOR1, PARP4, TAF12, RBM17, DDX1, SEH1L, RPS14, TLN1, ELP1, BCLAF1, INTS12, DDX47, TUBA4A, VIM, EHD1, NELFCD, UCHL5, EXOC2, DYNC1LI1, CDC27, ORC2,
DDX39B, PRP4K, ARF5, MLH1, MTREX, MED4, SYNCRIP, NSUN5, RFC5, TANC2, MORF4L1, GEMIN4, BAZ1A, KIF11, WRNIP1, WAPL, XRN2, MORF4L2, EXOC1, YEATS4, STAT3, RBM39, CPSF4, EIF4A1, RFC4,
ARHGEF2, ACTB, SRSF4, TRAP1, CPNE3, TUBB3, TUBGCP3, IPO5, UBE2N, SF3A1, GEMIN6, CPSF2, RXRB, RPL4, HNRNPA3, GTF3C3, SRSF11, HNRNPD, RPL8, POLE, VPS33B, HIP1R, COPA, DDX19B, GTPBP1,
RPS13, OXSR1, BABAM1, PRKAG1, TPX2, GATAD2B, CTNND1, WDR5, FASN, TLN2, PKN2, HIC2, PNN, PTBP3, PBRM1, MARK2, EIF2S2, ERCC6L, SF3A2, HNRNPA0, EXOSC6, FUBP1, RACGAP1, PSMD2, SND1,
RPS25, UPF2, METTL13, COPB1, DNAJA1, PUM1, CCT7, NAT10, RAD21, KIF21A, EIF4A2, RBBP7, EIF3G, SNRPA1, CLINT1, NUF2, PICALM, BUB1, HNRNPK, PLEC, CSE1L, ARID1A, MAD1L1, NUP153, HDAC2,
SRP68, BCL7C, DHX15, AP3B1, EEFSEC, PRCC, KDM1A, NBN, GATAD2A, RPS19, KIF27, EIF2S3, RFC2, FIP1L1, PSMC3, EXOC5, ETF1, TWF1, PHGDH, TARDBP, PELO, FAF1, RPL3, TNFAIP2, CCT5,
EIF3E, BZW1, FEN1, NRF1, HSP90AA1, ABCF1, SEC31B, DDX42, SFI1, NCAPD2, CAPG, GPS2, CDC23, IK, NUDT21, HSPA6, LDLRAP1, SREK1, BRIX1, RPS6KB2, RFX1, DOCK2, CPSF3, SUMO1, CDC5L,
RAVER1, VPS33A, SRSF6, SETX, PPM1D, CNOT12, CCT3, KPNB1, MED12, SNUPN, THAP1, DDX5, CDC16, ZBTB7C, SHOC2, PSMC1, HSP90AB1, SMARCAD1, COPG1, THOC1, COPG2, ROCK2, SRSF5, KIF4A, RNF130,
PPP2R1B, EHD4, SNRPD1, PCBP1, SNRPE, SNRNP200, HDLBP, MRE11, INTS3, SMARCC2, MPP2, ARAP1, SNRPA, VASP, UPF1, CLP1, MTA2, ACTR1A, PSTPIP2, DCTN2, SF3B2, TRIM28, ABCF3, MELK, RIF1,
CCT2, RPL31, MAP7, BRD2, LRRC40, UBC, CHD4, BTAF1, SNW1, SNRNP40, DHX8, POLR2E, PCBP2, RAD18, THRAP3, COPS5, EBNA1BP2, HAUS7, XRCC6, RANGAP1, MTA3, DDX21, DMAP1, NACC1, ACTR2,
DRG1, EXOC3, HNRNPH1, GNAS, DDX46, DNAJC13, PLK1, LMNA, TCP1, AKAP8, HSPD1, AFG2A, MAP2K7, ARHGEF1, TUBB4B, HSPA5, PELP1, SUGT1, TRMT1L, SMARCA2, PCNT, GSPT1, DIDO1, RALY, RPL13,
HSPB1, USP10, USP48, RNF17, SCYL2, EDC4, HIRA, SCRIB, CAPZA1, CLASP1, NOLC1, DOCK1, BRD8, RNF2, HUWE1, DYNC1LI2, POGZ, NSF, MLKL, LMO7, EHMT1, SRSF7, SNAPC4, FXR1, SPEN,
RBBP4, GAPDH, IPO7, SNX12, SMC3, PWP1, GTF3C4, DHX9, UBE2Q1, TUBGCP4, HNRNPM, CNOT1, RUVBL1, TMOD3, HTATSF1, EIF4A3, EIF3I, HNRNPA2B1, NIPBL, SCAF8, MYBBP1A, MAP2K2, MAP2K3, DTYMK, RPL22,
FANCD2, ITPK1, LUC7L2, U2SURP

Gene set: LRWD1
leucine-rich repeats and WD repeat domain containing 1.  (NCBI Entrez Gene Database, 222229)
Link: http://www.ncbi.nlm.nih.gov/gene/222229
